Organism: Homo sapiens
Source: miEAA, NPInter mature

microRNAs (1):
hsa-miR-30b-3p

microRNA set: CHAT
